Organism: Canis lupus familiaris
Source: Gene Ontology annotations
Aspect: molecular function
Evidence codes: IBA biological aspect of ancestor; IEA electronic annotation

Genes annotated directly (1):
- PIKFYVE (phosphoinositide kinase, FYVE-type zinc finger containing): enables, IEA; IBA

GO term: 1-phosphatidylinositol-3-phosphate 5-kinase activity
Catalysis of the reaction: a 1-phosphatidyl-1D-myo-inositol 3-phosphate + ATP = a 1-phosphatidyl-1D-myo-inositol 3,5-bisphosphate + ADP + H+.
Identifier: GO:0000285
Synonyms: phosphatidylinositol-3-phosphate 5-kinase activity
Parent terms: is a phosphatidylinositol kinase activity
